MP:0005637 abnormal iron homeostasis
Mus musculus, Enrichr library MGI Mammalian Phenotype 2017

Set type: genes associated with a phenotype

Genes (24):
Aco1, Ank1, Atp4a, Cp, Eif2ak1, Exoc6, Trf, Fbxl5, Fth1, Gast, Hfe, Hjv, Hmox1, Ireb2, Ltf, Ndfip1, Ndfip2, Nfe2l2, Picalm, Slc11a2, Slc40a1, Steap3, Tfr2, Tmprss6
